Gene list: regulation of insulin receptor signaling pathway (GO:0046626)
Species: Drosophila melanogaster
Database: FlyEnrichr library GO Biological Process 2018
Set type: genes annotated to a Gene Ontology biological process

Genes (34):
Cul1, CycG, DENR, dock, Elp6, Fmr1, foxo, gig, HDAC4, ImpL2, lin-28, Lpin, Lst8, melt, mts, Ns3, Pp2A-29B, Pten, Ptp61F, rictor, Roc1a, Sdr, sgg, Sin1, SkpA,
slmb, srl, step, STUB1, mTor, trbl, Tsc1, wdb, wrd
